Organism: Mus musculus
Source: miEAA, miRWalk GO mature

microRNAs (7):
mmu-miR-124-3p, mmu-miR-324-3p, mmu-miR-9-5p, mmu-miR-149-5p, mmu-let-7b-5p, mmu-miR-340-5p, mmu-miR-451a

microRNA set: GO0006944 cellular membrane fusion
